# primary hyperoxaluria

Organism: Caenorhabditis elegans
Source: Alliance of Genome Resources disease annotations
Evidence codes: IEA electronic annotation

A carbohydrate metabolic disorder characterized by impaired glyoxylate metabolism resulting in accumulation of oxalate throughout the body typically manifesting as kidney and bladder stones.

Associated genes (1):
- agxt-1 (Alanine--glyoxylate aminotransferase): implicated via orthology, IEA based on AGX1 (Sce)

Identifier: DOID:2977
Synonyms: primary hyperoxalurias; primary oxalosis; primary oxaluria; primary oxalurias
Parent terms: is a carbohydrate metabolic disorder; is a Hyperoxaluria
Child terms with annotated genes: primary hyperoxaluria type 1 (1)
